MRPS18B
Homo sapiens, miEAA, NPInter mature

microRNAs (15):
hsa-miR-1245a, hsa-miR-346, hsa-miR-450b-3p, hsa-miR-765, hsa-miR-4323, hsa-miR-1226-3p, hsa-miR-1224-3p, hsa-miR-7-2-3p, hsa-miR-2861, hsa-miR-186-3p, hsa-miR-615-3p, hsa-miR-4313, hsa-miR-1236-3p, hsa-miR-769-3p, hsa-miR-3183
